Organism: Mus musculus (genes given as human orthologs)
Source: Harmonizome dataset MPO Gene-Phenotype Associations
Set type: phenotype
Association: gene-phenotype associations from phenotyping studies of knockout mice
Measurement: association by various assays depending on phenotype

Genes (39):
FSTL1, NHLRC1, NCOA3, CREBBP, GBE1, HSD11B1, LEPR, CAV1, SCG5, GNMT, PFKM, FNIP1, EPM2A, TUB, CXADR, AFP, CKM, GJB1, MAN2C1, SLC37A4, PHKA1, CALR, MLXIPL, CTHRC1, GSK3A,
GAA, ACACB, LIFR, PNPLA2, LPIN1, DNAJC15, ATXN2, STK40, H6PD, G6PC1, GRB10, FGF21, ADRA1B, EIF2AK3

Set: increased glycogen level
greater than the normal concentration of this readily converted carbohydrate reserve, found in most tissues of the body, especially liver and muscle (Mammalian Phenotype Ontology, MP_0005440)
Link: http://www.informatics.jax.org/searches/Phat.cgi?id=MP:0005440
